decreased compensatory feeding amount
Mus musculus (genes given as human orthologs), Harmonizome dataset MPO Gene-Phenotype Associations

decreased amount of food consumed after a period of fasting (Mammalian Phenotype Ontology, MP_0011957)

Link: http://www.informatics.jax.org/searches/Phat.cgi?id=MP:0011957
Set type: phenotype
Association: gene-phenotype associations from phenotyping studies of knockout mice
Measurement: association by various assays depending on phenotype

Genes (11):
UBB, NPY1R, OXT, GALP, NMUR2, POMC, CAMKK2, MAGEL2, GPR39, RCAN2, MC3R
